Organism: Mus musculus
Source: MSigDB 2026.2.Mm, Mammalian Phenotype Ontology

Members (77):
Ank1, Ano5, Apobec2, Asnsd1, Capn3, Cd163, Chchd10, Cmya5, Col12a1, Col13a1, Cox7a2l, Des, Dhtkd1, Dmd, Emd, Fgf10, Fkrp, Flnc, Foxj3, Fst, Gars1, Gas7, H6pd, Hacd1, Hif1an,
Hottip, Ifrd1, Igfbp3, Inhba, Itga7, Kbtbd13, Klhl31, Ky, Lamc1, Large1, Lbx1, Lmna, Lncpint, Mapt, Mb, Meox2, Mmp9, Mstn, Mtm1, Mybpc2, Mymx, Myof, Myoz1, Nfatc3, Pax9,
Pbx4, Plaat1, Plaat3, Plin1, Ppargc1a, R3hdml, Ret, Rnd3, Rps6kb1, Ryr1, Sacs, Selenon, Sgca, Sgcb, Sgcg, Slc4a4, Sspn, Stac3, Stim1, Tars3, Tmem182, Trim55, Trim63, Ttn, Wfikkn1,
Wfikkn2, Zfp106

Gene list: MP_ABNORMAL_LIMB_MUSCLE_MORPHOLOGY
any structural anomaly in the muscles that are part of a limb
Exact source: MP:0021206
